hypercapnia
Mus musculus, Mouse Genome Informatics, Mammalian Phenotype annotations of single-gene genotypes

elevated concentration of CO2 in the blood, alveoli or other tissues resulting in the increased pressure of this component of body gases

Identifier: MP:0002318
Synonyms: increased partial CO2 level
Parent terms: is a abnormal carbon dioxide level

Genes whose perturbation gives this phenotype (5):
- Edn2 (endothelin 2): Edn2<tm1Ywa>/Edn2<tm1Ywa> PMID:23676500
- Gpr4 (G protein-coupled receptor 4): Gpr4<tm1Mglg>/Gpr4<tm1Mglg> PMID:26068853
- Edn1 (endothelin 1): Edn1<tm1Utj>/Edn1<+> PMID:10626068
- Ryr1 (ryanodine receptor 1, skeletal muscle): Ryr1<tm2.1Alle>/Ryr1<+> PMID:17122579
- Ednrb (endothelin receptor type B): Ednrb<tm1Ywa>/Ednrb<s> PMID:10626068
